Gene list: Regulatory T cell - Large Intestine
Species: Homo sapiens
Database: Enrichr library HuBMAP ASCTplusB augmented 2022
Set type: marker genes of a cell type
Resource: https://hubmapconsortium.github.io/ccf-asct-reporter/

Genes (105):
- CD19 (CD19 molecule)
- CD3D (CD3 delta subunit of T-cell receptor complex)
- CD4 (CD4 molecule)
- CD79A (CD79a molecule)
- FOXP3 (forkhead box P3)
- RP11-270B14.1
- RP11-270C12.3
- RP11-270F18.2
- RP11-270L13.1
- RP11-270M14.1
- RP11-271C24.3
- RP11-271K11.1
- RP11-271K11.5
- RP11-271K11.6
- RP11-272G22.1
- RP11-272G22.2
- RP11-272G22.3
- RP11-272J7.6
- RP11-272L13.2
- RP11-272L13.4
- RP11-272M24.2
- RP11-272P10.3
- RP11-273P3.1
- RP11-274B18.3
- RP11-274B21.1
- RP11-274B21.12
- RP11-274B21.13
- RP11-274B21.2
- RP11-274B21.3
- RP11-274B21.4
- RP11-274B21.5
- RP11-274E6.1
- RP11-274E7.1
- RP11-274E7.2
- RP11-274J15.2
- RP11-281B1.2
- RP11-281H11.2
- RP11-281J9.1
- RP11-281O15.2
- RP11-281O15.5
- RP11-281O15.7
- RP11-281P11.1
- RP11-282M16.1
- RP11-282M24.1
- RP11-283C24.2
- RP11-284B18.3
- RP11-284H12.1
- RP11-284L19.1
- RP11-285A15.1
- RP11-285M22.2
- RP11-286B5.1
- RP11-286H14.1
- RP11-286H14.2
- RP11-286H14.4
- RP11-286N22.8
- RP11-287D1.3
- RP11-287F9.1
- RP11-287J9.1
- RP11-288C17.1
- RP11-288C17.3
- RP11-288D15.1
- RP11-288E14.2
- RP11-288G3.3
- RP11-288G3.4
- RP11-288H12.3
- RP11-288K12.1
- RP11-289A15.1
- RP11-289E15.1
- RP11-289I10.2
- RP11-289I10.3
- RP11-289K10.1
- RP11-28B23.1
- RP11-28O3.1
- RP11-28P17.3
- RP11-290D2.5
- RP11-290H9.2
- RP11-290I21.2
- RP11-290L1.4
- RP11-290L1.6
- RP11-290L1.7
- RP11-290L7.3
- RP11-290L7.5
- RP11-290O12.1
- RP11-290P14.2
- RP11-291C6.1
- RP11-291H24.1
- RP11-291L19.1
- RP11-291L22.9
- RP11-291O7.1
- RP11-292B8.2
- RP11-292I17.1
- RP11-292K15.1
- RP11-292K15.2
- RP11-293A21.2
- RP11-293B20.2
- RP11-293B7.1
- RP11-293D9.2
- RP11-293F5.8
- RP11-293G6__B.8
- RP11-293I14.2
- RP11-293K19.1
- RP11-294C11.1
- RP11-294C11.10
- RP11-294C11.11
- RP11-294C11.3
